CINANSERIN
Homo sapiens, Probes & Drugs

Targets (13):
- GDI1 (GDP dissociation inhibitor 1): biochemical pActivity 5.3
- GP6 (glycoprotein VI platelet): biochemical pActivity 4.43
- HDAC6 (histone deacetylase 6): biochemical pActivity 6.09
- HTR1A (5-hydroxytryptamine receptor 1A): biochemical pActivity 5.46
- HTR1B (5-hydroxytryptamine receptor 1B): biochemical pActivity 5.46
- HTR1D (5-hydroxytryptamine receptor 1D): biochemical pActivity 5.46
- HTR1F (5-hydroxytryptamine receptor 1F): biochemical pActivity 5.46
- HTR2A (5-hydroxytryptamine receptor 2A): biochemical pActivity 8.35
- HTR2B (5-hydroxytryptamine receptor 2B): biochemical pActivity 8.55
- HTR2C (5-hydroxytryptamine receptor 2C): biochemical pActivity 8.35
- PHKA2 (phosphorylase kinase regulatory subunit alpha 2): biochemical pActivity 4.55
- REP: biochemical pActivity 4.47
- SIGMAR1 (sigma receptor chaperone 1): biochemical pActivity 6.74
